Organism: Rattus norvegicus
Source: miEAA, GO Annotations indirect mature

microRNAs (36):
- rno-miR-30a-5p
- rno-miR-99a-5p
- rno-miR-320-3p
- rno-miR-499-5p
- rno-miR-542-3p
- rno-miR-30c-5p
- rno-miR-143-3p
- rno-miR-338-3p
- rno-miR-494-3p
- rno-miR-26b-5p
- rno-miR-34a-5p
- rno-miR-30b-5p
- rno-miR-133a-5p
- rno-miR-290
- rno-miR-375-3p
- rno-miR-146a-5p
- rno-miR-130a-3p
- rno-let-7d-5p
- rno-miR-134-5p
- rno-miR-9a-5p
- rno-miR-195-5p
- rno-miR-16-5p
- rno-miR-322-5p
- rno-miR-193b-3p
- rno-miR-30e-5p
- rno-miR-187-3p
- rno-miR-350
- rno-miR-378a-3p
- rno-miR-200a-3p
- rno-miR-199a-5p
- rno-miR-181a-5p
- rno-miR-93-5p
- rno-miR-24-3p
- rno-miR-382-5p
- rno-miR-129-5p
- rno-miR-101a-3p

microRNA set: protein phosphorylation (GO:0006468)
